Relations of Homo sapiens BRPF3 in curated interaction databases, through Pathway Commons

BRPF3 interacts with ABL1 (IntAct) [PMID 17474147]; ACTR3 (IntAct) [PMID 32814053]; ADAM17 (BioGRID) [PMID 31753913]; ADRB2 (IntAct) [PMID 32814053]; AKAP8 (BioGRID) [PMID 31753913]; AKAP8L (BioGRID) [PMID 31753913]; ARID4B (BioGRID) [PMID 31753913]; ASCC1 (BioGRID) [PMID 31753913]; ASCC3 (BioGRID) [PMID 31753913]; ASH1L (BioGRID) [PMID 31753913]; ASXL2 (BioGRID) [PMID 24981860, 31753913]; BAG2 (BioGRID) [PMID 31753913]; BAG4 (BioGRID) [PMID 31753913]; BAHCC1 (BioGRID) [PMID 31753913]; BCKDHA (BioGRID) [PMID 31753913]; BCR (BioGRID) [PMID 31753913]; BRD1 (BioGRID) [PMID 24981860, 31753913, 33961781]; BRD4 (BioGRID) [PMID 31753913]; BRD8 (BioGRID) [PMID 31753913]; BRMS1L (BioGRID) [PMID 31753913]; BRPF1 (BioGRID) [PMID 24981860, 31753913]; C1orf35 (BioGRID) [PMID 31753913]; CAPZB (BioGRID) [PMID 35271311]; CBX3 (BioGRID) [PMID 34079125]; CBY2 (BioGRID) [PMID 31753913].
BRPF3 interacts with CDH15 (BioGRID) [PMID 31753913]; CDK8 (BioGRID) [PMID 31753913]; CDKN2A (BioGRID) [PMID 31753913]; CENPB (BioGRID) [PMID 31753913]; CEP170B (BioGRID) [PMID 31753913]; CFAP36 (BioGRID) [PMID 31753913]; CHAT (IntAct) [PMID 32814053]; CHPF2 (BioGRID) [PMID 31753913]; CLCNKA (BioGRID) [PMID 31753913]; CRACR2B (BioGRID) [PMID 31753913]; CSNK2A2 (BioGRID) [PMID 24981860, 31753913]; CUL7 (BioGRID) [PMID 31753913]; DBT (BioGRID) [PMID 31753913]; DCAF6 (BioGRID) [PMID 31753913]; DCAF7 (BioGRID) [PMID 31753913]; DDX24 (BioGRID) [PMID 31753913]; DDX52 (BioGRID) [PMID 31753913]; DDX56 (BioGRID) [PMID 31753913]; DIS3L (BioGRID) [PMID 31753913]; DLG4 (BioGRID) [PMID 31753913]; DNAJC10 (BioGRID) [PMID 31753913]; DPF2 (BioGRID) [PMID 28533407]; DVL2 (BioGRID) [PMID 31753913]; ELAVL1 (BioGRID) [PMID 19322201]; ENKD1 (BioGRID) [PMID 31753913].
BRPF3 interacts with ENTR1 (BioGRID) [PMID 31753913]; ESRRA (BioGRID) [PMID 31753913]; FBL (BioGRID) [PMID 31753913]; FGFR3 (IntAct) [PMID 32814053]; FIZ1 (BioGRID) [PMID 31753913]; FYN (IntAct) [PMID 17474147]; GIGYF1 (BioGRID) [PMID 31753913]; GNL2 (BioGRID) [PMID 31753913]; GOPC (BioGRID) [PMID 31753913]; GPATCH2 (BioGRID) [PMID 31753913]; GRB2 (IntAct) [PMID 17474147]; GRIN2C (IntAct) [PMID 32814053]; GSN (IntAct) [PMID 32814053]; GTPBP2 (BioGRID) [PMID 31753913]; H2BC17 (BioGRID) [PMID 24981860]; H2BC21 (BioGRID) [PMID 35271311]; H3-4 (IntAct/BioGRID) [PMID 30021884]; HIC2 (BioGRID) [PMID 31753913]; HOXA10 (BioGRID) [PMID 31753913]; HOXA9 (BioGRID) [PMID 31753913]; HRAS (IntAct) [PMID 32814053]; HRG (BioGRID) [PMID 24981860]; HSPA5 (IntAct) [PMID 32814053]; ING3 (BioGRID) [PMID 31753913]; ING4 (IntAct/BioGRID) [PMID 24981860, 31753913].
BRPF3 interacts with ING5 (IntAct/BioGRID) [PMID 16387653, 24981860, 31753913, 33961781]; INPP5K (BioGRID) [PMID 31753913]; IRS2 (BioGRID) [PMID 31753913]; JADE1 (BioGRID) [PMID 24981860]; JADE2 (BioGRID) [PMID 24981860]; JADE3 (BioGRID) [PMID 24981860]; KANK2 (BioGRID) [PMID 31753913]; KAT5 (BioGRID) [PMID 31753913]; KAT6A (BioGRID) [PMID 24981860, 31753913]; KAT6B (BioGRID) [PMID 24981860, 31753913]; KAT7 (IntAct/BioGRID) [PMID 24981860, 27270040, 28514442, 31753913, 33961781]; KIF18B (BioGRID) [PMID 31753913]; KIF20A (BioGRID) [PMID 31753913]; KIF7 (BioGRID) [PMID 31753913]; LMNA (IntAct) [PMID 32814053]; LZTS2 (BioGRID) [PMID 31753913]; MAP7D1 (BioGRID) [PMID 31753913]; MAPT (BioGRID) [PMID 31753913]; MAST2 (BioGRID) [PMID 31753913]; MCC (BioGRID) [PMID 31753913]; MCRS1 (BioGRID) [PMID 31753913]; MEAF6 (IntAct/BioGRID) [PMID 24981860, 28514442, 31753913, 33961781]; MEPCE (BioGRID) [PMID 31753913]; MRE11 (BioGRID) [PMID 31753913]; MTCL2 (BioGRID) [PMID 31753913].
BRPF3 interacts with MYCN (BioGRID) [PMID 35013218]; NACC1 (BioGRID) [PMID 31753913]; NBN (BioGRID) [PMID 31753913]; NCK1 (IntAct) [PMID 17474147]; NDUFS7 (BioGRID) [PMID 31753913]; NFE2L2 (IntAct/BioGRID) [PMID 32911434]; NHERF2 (BioGRID) [PMID 31753913]; OAS3 (BioGRID) [PMID 31753913]; PARD3 (BioGRID) [PMID 31753913]; PATZ1 (BioGRID) [PMID 31753913]; PDCD2L (BioGRID) [PMID 31753913]; PES1 (IntAct/BioGRID) [PMID 30021884]; PHF12 (BioGRID) [PMID 31753913]; PHF8 (BioGRID) [PMID 31753913]; PHLDB2 (BioGRID) [PMID 31753913]; PIK3R1 (IntAct) [PMID 17474147]; PKHD1 (BioGRID) [PMID 31753913]; PKP4 (BioGRID) [PMID 31753913]; PPFIA1 (BioGRID) [PMID 31753913]; PPFIA3 (BioGRID) [PMID 31753913]; PPP2R2A (BioGRID) [PMID 31753913]; PROX1 (BioGRID) [PMID 31753913]; PRR3 (BioGRID) [PMID 31753913]; PRRC2B (BioGRID) [PMID 31753913]; RAD50 (BioGRID) [PMID 31753913].
BRPF3 interacts with RALY (BioGRID) [PMID 31753913]; RALYL (BioGRID) [PMID 31753913]; RCN2 (BioGRID) [PMID 31753913]; REPIN1 (BioGRID) [PMID 31753913]; SAP130 (BioGRID) [PMID 31753913]; SAP30 (BioGRID) [PMID 31753913]; SAP30L (BioGRID) [PMID 31753913]; SCAPER (BioGRID) [PMID 31753913]; SCO2 (BioGRID) [PMID 31753913]; SETD2 (BioGRID) [PMID 31753913]; SETDB1 (BioGRID) [PMID 31753913]; SIN3A (BioGRID) [PMID 31753913]; SLAIN2 (BioGRID) [PMID 31753913]; SLC25A43 (BioGRID) [PMID 31753913]; SLC35F3 (BioGRID) [PMID 31753913]; SLC5A11 (BioGRID) [PMID 31753913]; SNAP29 (BioGRID) [PMID 31753913]; SP110 (BioGRID) [PMID 31753913]; SPRED1 (IntAct) [PMID 32814053]; SRP14 (BioGRID) [PMID 31753913]; SRP9 (BioGRID) [PMID 31753913]; SSX2IP (BioGRID) [PMID 31753913]; SUDS3 (BioGRID) [PMID 31753913]; SUGP2 (BioGRID) [PMID 31753913]; TAF1 (BioGRID) [PMID 31753913].
BRPF3 interacts with TCF25 (BioGRID) [PMID 31753913]; TCP1 (IntAct) [PMID 32814053]; TFAM (BioGRID) [PMID 31753913]; TIMM50 (BioGRID) [PMID 31753913]; TP53 (BioGRID) [PMID 31753913]; TRAF7 (BioGRID) [PMID 31753913]; TRIM27 (BioGRID) [PMID 31753913]; TRIM56 (BioGRID) [PMID 31753913]; TRIP4 (BioGRID) [PMID 31753913]; TSG101 (IntAct/BioGRID) [PMID 31753913, 32296183]; TTC28 (BioGRID) [PMID 31753913]; UBQLN1 (IntAct) [PMID 32814053]; USP11 (BioGRID) [PMID 31753913]; USP36 (BioGRID) [PMID 31753913]; VIRMA (BioGRID) [PMID 29507755]; WAPL (BioGRID) [PMID 31753913]; WEE1 (IntAct/BioGRID) [PMID 26496610, 31753913]; WRAP73 (BioGRID) [PMID 31753913]; YEATS2 (BioGRID) [PMID 31753913]; ZBTB2 (BioGRID) [PMID 31753913]; ZFP91 (BioGRID) [PMID 31753913]; ZMYND11 (BioGRID) [PMID 31753913]; ZNF24 (BioGRID) [PMID 31753913]; ZNF318 (BioGRID) [PMID 31753913]; ZNF324 (BioGRID) [PMID 31753913].
BRPF3 interacts with ZNF574 (BioGRID) [PMID 31753913]; ZNF610 (BioGRID) [PMID 31753913]; ZNF629 (BioGRID) [PMID 31753913]; ZNF646 (BioGRID) [PMID 31753913]; ZNF687 (BioGRID) [PMID 31753913]; ZNF768 (BioGRID) [PMID 31753913]; ZNF771 (BioGRID) [PMID 31753913].
BRPF3 is in a complex with ING5 (IntAct/CORUM) [PMID 14681455, 16387653, 18794358, 24633655]; KAT6A (IntAct/CORUM) [PMID 14681455, 16387653, 18794358, 24633655]; KAT6B (IntAct/CORUM) [PMID 14681455, 16387653, 18794358]; MEAF6 (IntAct/CORUM) [PMID 14681455, 16387653, 18794358, 24633655].